# glutaminyl-tRNA aminoacylation

Organism: Homo sapiens
Source: Gene Ontology annotations
Aspect: biological process
Evidence codes: IBA biological aspect of ancestor; IDA direct assay; IEA electronic annotation

The process of coupling glutamine to glutaminyl-tRNA, catalyzed by glutaminyl-tRNA synthetase. The glutaminyl-tRNA synthetase is a class-I synthetase. The activated amino acid is transferred to the 2'-OH group of a glutamine-accetping tRNA. The 2'-O-aminoacyl-tRNA will ultimately migrate to the 3' position via transesterification.

Genes annotated directly (2):
- LARS1 (leucyl-tRNA synthetase 1): involved in, IDA PMID:26869582
- QARS1 (glutaminyl-tRNA synthetase 1): involved in, IDA PMID:24656866; IDA PMID:26869582; IEA; IBA

Identifier: GO:0006425
Parent terms: is a tRNA aminoacylation for protein translation
